microRNA set: calcium ion-regulated exocytosis of neurotransmitter (GO:0048791)
Species: Rattus norvegicus
Database: miEAA, GO Annotations indirect mature

microRNAs (5):
rno-miR-30a-5p, rno-miR-30e-5p, rno-miR-128-3p, rno-miR-146a-5p, rno-miR-292-5p
